Organism: Pseudomonas aeruginosa PAO1
Source: Gene Ontology annotations
Aspect: biological process
Evidence codes: IBA biological aspect of ancestor; IDA direct assay; IEA electronic annotation; IMP mutant phenotype; TAS traceable author statement

Genes annotated directly (7):
- wbpI (UDP-2,3-diacetamido-2,3-dideoxy-D-glucuronate 2-epimeras): involved in, IMP PMID:10930727; IBA
- pelA (hypothetical protein): involved in, TAS PMID:28715477
- wbpE (UDP-2-acetamido-2-deoxy-3-oxo-D-glucuronate aminotransferase): involved in, IDA PMID:19282284; IBA
- wbpA (UDP-N-acetyl-d-glucosamine 6-dehydrogenase): involved in, IDA PMID:15226302; IEA; IBA
- rmlC (dTDP-4-dehydrorhamnose 3,5-epimerase): involved in, IDA PMID:17046787; IBA
- wbpB (UDP-N-acetyl-2-amino-2-deoxy-D-glucuronate oxidase): involved in, IDA PMID:19282284
- wbpD (UDP-2-acetamido-3-amino-2,3-dideoxy-D-glucuronate N-acetyltransferase): involved in, IDA PMID:19282284

Genes annotated directly: involved in, IEA (6):
- PA2022 (UDP-glucose 6-dehydrogenase)
- PA4820 (hypothetical protein)
- algA (bifunctional mannose-1-phosphate guanylyltransferase/mannose-6-phosphate isomerase)
- pslB (biofilm formation protein PslB)
- wbpW (phosphomannose isomerase/mannose-1-phosphate guanylyl transferase)
- PA3559 (nucleotide sugar dehydrogenase)

Genes annotated directly: involved in, IBA (8):
alg8, arnB, PA4069, pslJ, rhlC, rmlA, rmlD, waaL

Further genes annotated to more specific terms (81):
- alg44 (alginate biosynthesis protein Alg44)
- algB (two-component response regulator AlgB)
- algC (phosphomannomutase)
- algD (GDP-mannose 6-dehydrogenase AlgD)
- algE (alginate production protein AlgE)
- algF (alginate o-acetyltransferase AlgF)
- algG (alginate-c5-mannuronan-epimerase AlgG)
- algI (alginate o-acetylase AlgI)
- algJ (alginate o-acetylase AlgJ)
- algK (alginate biosynthesis protein AlgK)
- algL (alginate lyase)
- algP (alginate regulatory protein AlgP)
- algR (alginate biosynthesis regulatory protein AlgR)
- algX (alginate biosynthesis protein AlgX)
- arnA (bifunctional UDP-glucuronic acid decarboxylase/UDP-4-amino-4-deoxy-L-arabinose formyltransferase)
- arnC (undecaprenyl-phosphate 4-deoxy-4-formamido-L-arabinose transferase)
- arnD (4-deoxy-4-formamido-L-arabinose-phosphoundecaprenol deformylase ArnD)
- arnE (4-amino-4-deoxy-L-arabinose-phosphoundecaprenol flippase subunit ArnE)
- arnF (4-amino-4-deoxy-L-arabinose-phosphoundecaprenol flippase subunit ArnF)
- arnT (4-amino-4-deoxy-L-arabinose lipid A transferase)
- galU (UTP-glucose-1-phosphate uridylyltransferase)
- glgB (1,4-alpha-glucan branching protein GlgB)
- gmd (GDP-mannose 4,6-dehydratase)
- hisF2 (imidazole glycerol phosphate synthase subunit HisF)
- hisH2 (imidazole glycerol phosphate synthase subunit HisH)
- kdsA (2-dehydro-3-deoxyphosphooctonate aldolase)
- kdsB (3-deoxy-manno-octulosonate cytidylyltransferase)
- lpxA (acyl-[acyl-carrier-protein]--UDP-N-acetylglucosamine O-acyltransferase)
- lpxK (tetraacyldisaccharide 4'-kinase)
- mdoH (glucosyltransferase MdoH)
- migA (alpha-1,6-rhamnosyltransferase MigA)
- ndk (nucleoside diphosphate kinase)
- ndvB (glycosyl transferase)
- PA0006 (D-glycero-beta-D-manno-heptose-1,7-bisphosphate 7-phosphatase)
- PA0938 (hypothetical protein)
- PA1014 (glycosyl transferase family protein)
- PA1972 (hypothetical protein)
- PA2151 (alpha-1,4-glucan:maltose-1-phosphate maltosyltransferase)
- PA2165 (glycogen synthase)
- PA3157 (acetyltransferase)
- PA3242 (lipid A biosynthesis lauroyl acyltransferase)
- PA3310 (hypothetical protein)
- PA4338 (acyltransferase)
- PA4425 (phosphoheptose isomerase)
- PA4457 (arabinose-5-phosphate isomerase KdsD)
- PA4458 (hypothetical protein)
- PA4517 (hypothetical protein)
- PA4818 (hypothetical protein)
- PA5001 (hypothetical protein)
- PA5003 (hypothetical protein)
- PA5008 (hypothetical protein)
- PA5078 (glucan biosynthesis protein G)
- PA5238 (O-antigen acetylase)
- PA5455 (hypothetical protein)
- PA5456 (hypothetical protein)
- PA5457 (hypothetical protein)
- PA5458 (acyltransferase)
- PA5459 (hypothetical protein)
- pslI (biofilm formation protein PslI)
- rfaD (ADP-L-glycero-D-mannoheptose-6-epimerase)
- rfaE (bifunctional heptose 7-phosphate kinase/heptose 1-phosphate adenyltransferase)
- rmd (oxidoreductase Rmd)
- rmlB (dTDP-D-glucose 4,6-dehydratase)
- waaA (3-deoxy-D-manno-octulosonic acid transferase)
- waaC (heptosyltransferase I)
- waaF (heptosyltransferase II)
- waaG (UDP-glucose:(heptosyl) LPS alpha 1,3-glucosyltransferase WaaG)
- waaP (lipopolysaccharide kinase WaaP)
- wapR (alpha-1,3-rhamnosyltransferase WapR)
- wbpH (glycosyltransferase WbpH)
- wbpK (NAD-dependent epimerase/dehydratase)
- wbpL (glycosyltransferase WbpL)
- wbpM (nucleotide sugar epimerase/dehydratase WbpM)
- wbpX (glycosyltransferase WbpX)
- wbpY (glycosyltransferase WbpY)
- wbpZ (glycosyltransferase WbpZ)
- wzm (LPS efflux transporter membrane protein)
- wzt (ABC transporter)
- wzx (O-antigen translocase)
- wzy (B-band O-antigen polymerase)
- wzz (O-antigen chain length regulator)

GO term: polysaccharide biosynthetic process
The chemical reactions and pathways resulting in the formation of a polysaccharide, a polymer of many (typically more than 10) monosaccharide residues linked glycosidically.
Identifier: GO:0000271
Synonyms: glycan biosynthesis; glycan biosynthetic process; polysaccharide anabolism; polysaccharide biosynthesis; polysaccharide formation; polysaccharide synthesis
Parent terms: is a polysaccharide metabolic process; is a macromolecule biosynthetic process; is a carbohydrate biosynthetic process
Child terms with annotated genes: lipopolysaccharide biosynthetic process (74); O antigen biosynthetic process (33); glucan biosynthetic process (6); alginic acid biosynthetic process (17)
